craniofacial hyperostosis
Homo sapiens, Harmonizome dataset HPO Gene-Disease Associations

Excessive growth of the craniofacial bones. (Human Phenotype Ontology, HP_0004493)

Link: http://compbio.charite.de/hpoweb/showterm?id=HP:0004493
Set type: phenotype
Association: gene-phenotype associations by mapping disease genes to disease phenotypes
Measurement: association by data aggregation

Genes (29):
COL11A1, NOTCH2, GNPTAB, PTEN, LRP4, TNFRSF11B, TBXAS1, AKT1, HHAT, SMAD4, PTDSS1, RPS6KA3, COL1A1, FLNA, ABCC9, SLC29A3, PHEX, PTH1R, ANKH, AMER1, DLX3, GNAS, GJA1, GNPTG, GJB6,
SOST, RUNX2, LRP5, AGA
